GO term: amino acid transport
Species: Schizosaccharomyces pombe
Database: Gene Ontology annotations
Description: The directed movement of amino acids, organic acids containing one or more amino substituents, into, out of or within a cell, or between cells, by means of some agent such as a transporter or pore.
Identifier: GO:0006865
Parent terms: is a transport
Child terms with annotated genes: amino acid transmembrane transport (46); acidic amino acid transport (2); basic amino acid transport (14); neutral amino acid transport (10); L-amino acid transport (18); ornithine transport (2)
Aspect: biological process
Evidence codes: IBA biological aspect of ancestor; IEA electronic annotation

Genes annotated directly (1):
- btn1 (battenin CLN3 family protein): involved in, IBA

Genes annotated directly: involved in, IEA (14):
aat1, cat1, dip5, isp5, meu22, nrg1, per1, put4, SPBC460.01c, SPOM_SPAC11D3.08C, SPOM_SPBC15C4.04C, SPOM_SPBC1652.02, SPOM_SPBC359.01, SPOM_SPCPB1C11.02

Further genes annotated to more specific terms (32):
odc1, SPOM_SPAC4C5.03, vsb1, agp3, fnx1, SPOM_SPCC794.04C, tsp0, SPOM_SPAC3H1.06C, SPOM_SPAPB24D3.02C, SPOM_SPAC1399.02, ort1, stm1, SPOM_SPAC16A10.01, pet801, SPOM_SPAC2E12.03C, avt5, avt3, SPOM_SPBPB10D8.01, hem25, SPOM_SPBC365.16, fsf1, SPOM_SPCC584.13, SPOM_SPAC7D4.12C, SPOM_SPCPB1C11.03, SPOM_SPCC74.04,
pet802, fnx2, SPOM_SPBC16A3.17C, ymc1, atg22, vba2, SPOM_SPAC1039.01
